Disease: Restrictive behavior
Species: Homo sapiens
Database: DisGeNET, all sources
UMLS: C4021799
Class: Mental or Behavioral Dysfunction

Score 0.1 to 0.3 (13):
GRN MAPT MECP2 PSEN1 SNRPN VCP SQSTM1 CHMP2B TREM2 NLGN3 TMEM106B NLGN4X C9orf72
